# FOXL2 (forkhead box L2)

Organism: Homo sapiens
Source: DoRothEA
Confidence scale: A (highest, curated) to E (lowest, predicted from motifs or co-expression)

Confidence A, negative mode of regulation (1):
CYP19A1

Confidence A, positive mode of regulation (22):
- IFNL1 (interferon lambda 1)
- IL11 (interleukin 11)
- NR5A2 (nuclear receptor subfamily 5 group A member 2)
- CCL3 (C-C motif chemokine ligand 3)
- CCL3L1 (C-C motif chemokine ligand 3 like 1)
- ATF3 (activating transcription factor 3)
- FSHB (follicle stimulating hormone subunit beta)
- SOD2 (superoxide dismutase 2)
- AMH (anti-Mullerian hormone)
- PTGS2 (prostaglandin-endoperoxide synthase 2)
- CH25H (cholesterol 25-hydroxylase)
- CXCL2 (C-X-C motif chemokine ligand 2)
- CXCL3 (C-X-C motif chemokine ligand 3)
- SIRT1 (sirtuin 1)
- BCL2A1 (BCL2 related protein A1)
- IER3 (immediate early response 3)
- CYP17A1 (cytochrome P450 family 17 subfamily A member 1)
- PPARGC1A (PPARG coactivator 1 alpha)
- CCL3L3 (C-C motif chemokine ligand 3 like 3)
- CCL20 (C-C motif chemokine ligand 20)
- TNFAIP3 (TNF alpha induced protein 3)
- FOS (Fos proto-oncogene, AP-1 transcription factor subunit)
